Relations of Saccharomyces cerevisiae NIT2 in curated interaction databases, through Pathway Commons

NIT2 interacts with CCR4 (BioGRID) [PMID 29158339]; NAB2 (BioGRID) [PMID 19840948].